Organism: Homo sapiens
Source: Probes & Drugs

Targets (4):
- CCKBR (cholecystokinin B receptor): cellular pActivity 4.87
- OPRD1 (opioid receptor delta 1): biochemical pActivity 7.6; cellular pActivity 8.06
- OPRM1 (opioid receptor mu 1): biochemical pActivity 7.12; cellular pActivity 8.11
- CCKAR (cholecystokinin A receptor): cellular pActivity 5.72

Compound: PD185781
